Synaptic term: integral component of postsynaptic density membrane
Species: Homo sapiens
Database: SynGO
GO term: GO:0099061

Annotated genes (82):
- CLSTN1 (calsyntenin 1): PMID 11161476 (intacttissue, em, wb, generic, antibody)
- CNIH2 (cornichon family AMPA receptor auxiliary protein 2): PMID 21172611 (intacttissue, cultneuron, confocal, wb, generic, antibody)
- PTPRO (protein tyrosine phosphatase receptor type O): PMID 28871037 (intacttissue, cultneuron, confocal, wb, generic, antibody)
- ADRA2A (adrenoceptor alpha 2A): PMID 9596526 (intacttissue, em, antibody)
- NRG1 (neuregulin 1): PMID 10686589 (intacttissue, em, antibody)
- CACNG2 (calcium voltage-gated channel auxiliary subunit gamma 2): PMID 27076426 (intacttissue, em, antibody)
- IL1RAPL1 (interleukin 1 receptor accessory protein like 1): PMID 20096586 (intacttissue, cultneuron, confocal, generic, antibody)
- CACNG4 (calcium voltage-gated channel auxiliary subunit gamma 4): PMID 12771129 (intacttissue, wb, generic, antibody)
- ADAM22 (ADAM metallopeptidase domain 22): PMID 16990550 (intacttissue, cultneuron, nonneuron, confocal, generic, ip, overexpression, antibody); PMID 20133599 (intacttissue, generic, generic, ip, antibody)
- ADGRB3 (adhesion G protein-coupled receptor B3): PMID 25611509 (intacttissue, em, antibody)
- SORCS3 (sortilin related VPS10 domain containing receptor 3): PMID 24069373 (intacttissue, wb, generic, ip, antibody)
- GRID1 (glutamate ionotropic receptor delta type subunit 1): PMID 25001082 (intacttissue, em, antibody); PMID 25001082 (intacttissue, em, antibody)
- LRRC4 (leucine rich repeat containing 4): PMID 25411505 (intacttissue, em, antibody); PMID 16980967 (intacttissue, em, antibody)
- KCNAB2 (potassium voltage-gated channel subfamily A regulatory beta subunit 2): PMID 24211303 (intacttissue, cultneuron, nonneuron, em, confocal, ip, y2h, overexpression, antibody)
- RTN4 (reticulon 4): PMID 24966370 (intacttissue, em, antibody)
- LRFN2 (leucine rich repeat and fibronectin type III domain containing 2): PMID 16495444 (intacttissue, nonneuron, wb, generic, ip, overexpression, antibody)
- SLC16A7 (solute carrier family 16 member 7): PMID 15749979 (intacttissue, em, antibody); PMID 15749979 (intacttissue, em, antibody)
- CACNG8 (calcium voltage-gated channel auxiliary subunit gamma 8): PMID 27076426 (intacttissue, em, antibody); PMID 12771129 (intacttissue, wb, generic, antibody)
- LRRC4B (leucine rich repeat containing 4B): PMID 19252495 (intacttissue, wb, generic, antibody)
- DRD3 (dopamine receptor D3): PMID 23001156 (intacttissue, em, antibody)
- ITGA8 (integrin subunit alpha 8): PMID 8797161 (intacttissue, em, antibody)
- NPTN (neuroplastin): PMID 3224275 (intacttissue, wb, generic, antibody)
- PTPRF (protein tyrosine phosphatase receptor type F): PMID 15750591 (intacttissue, cultneuron, confocal, wb, generic, antibody)
- SCN8A (sodium voltage-gated channel alpha subunit 8): PMID 10779552 (intacttissue, em, antibody)
- SLITRK1 (SLIT and NTRK like family member 1): PMID 27273464 (intacttissue, cultneuron, confocal, wb, generic, antibody); PMID 23345436 (intacttissue, wb, generic, antibody)
- CHRNA7 (cholinergic receptor nicotinic alpha 7 subunit): PMID 23818597 (intacttissue, em, antagonist, antibody)
- ADRA2C (adrenoceptor alpha 2C): PMID 9552127 (intacttissue, em, antagonist)
- GRIN1 (glutamate ionotropic receptor NMDA type subunit 1): PMID 23159309 (intacttissue, em, antibody); PMID 19726645 (intacttissue, em, antibody)
- GRIA2 (glutamate ionotropic receptor AMPA type subunit 2): PMID 28057533 (intacttissue, em, antibody); PMID 14555717 (intacttissue, em, antibody)
- CHRM1 (cholinergic receptor muscarinic 1): PMID 8182478 (intacttissue, em, antibody)
- GRIA3 (glutamate ionotropic receptor AMPA type subunit 3): PMID 12761821 (intacttissue, em, antibody)
- CACNG3 (calcium voltage-gated channel auxiliary subunit gamma 3): PMID 27076426 (intacttissue, em, antibody); PMID 12771129 (intacttissue, wb, generic, antibody)
- GRM1 (glutamate metabotropic receptor 1): PMID 8104433 (intacttissue, em, antibody)
- SEMA4F (ssemaphorin 4F): PMID 11483650 (intacttissue, cultneuron, nonneuron, cellfree, confocal, wb, generic, ip, y2h, overexpression, antibody)
- GSG1L (GSG1 like): PMID 22632720 (intacttissue, em, antibody)
- LRFN1 (leucine rich repeat and fibronectin type III domain containing 1): PMID 16630835 (intacttissue, cultneuron, confocal, wb, generic, ip, y2h, antibody)
- CLSTN3 (calsyntenin 3): PMID 24613359 (intacttissue, wb, generic, antibody); PMID 12498782 (intacttissue, em, antibody)
- ATP2B2 (ATPase plasma membrane Ca2+ transporting 2): PMID 20678993 (intacttissue, em, antibody)
- PTPRT (protein tyrosine phosphatase receptor type T): PMID 19816407 (intacttissue, cultneuron, confocal, wb, generic, antibody)
- NETO1 (neuropilin and tolloid like 1): PMID 19243221 (intacttissue, cultneuron, nonneuron, confocal, wb, generic, ip, y2h, overexpression, antagonist)
- LRFN5 (leucine rich repeat and fibronectin type III domain containing 5): PMID 20410109 (intacttissue, wb, generic, ip, antibody)
- SLC16A3 (solute carrier family 16 member 3): PMID 11291733 (intacttissue, em, antibody)
- GRIN3B (glutamate ionotropic receptor NMDA type subunit 3B): PMID 23159309 (intacttissue, em, antibody)
- SHISA6 (shisa family member 6): PMID 26931375 (intacttissue, cultneuron, confocal, wb, generic, fret, overexpression, antibody)
- GRIA4 (glutamate ionotropic receptor AMPA type subunit 4): PMID 11113346 (intacttissue, em, antibody)
- GRIN2D (glutamate ionotropic receptor NMDA type subunit 2D): PMID 23159309 (intacttissue, em, antibody)
- OPRD1 (opioid receptor delta 1): PMID 11312309 (intacttissue, em, antibody)
- VDAC1 (voltage dependent anion channel 1): PMID 10208569 (intacttissue, wb, generic, antibody)
- CLSTN2 (calsyntenin 2): PMID 12498782 (intacttissue, em, antibody)
- DCC (DCC netrin 1 receptor): PMID 23291093 (intacttissue, em, wb, generic, antibody)
- CACNG7 (calcium voltage-gated channel auxiliary subunit gamma 7): PMID 17475805 (intacttissue, cultneuron, wb, generic, ip, generic, overexpression, antibody)
- LRRTM3 (leucine rich repeat transmembrane neuronal 3): PMID 26776509 (intacttissue, cultneuron, confocal, wb, generic, overexpression, antibody)
- PLPPR4 (phospholipid phosphatase related 4): PMID 19766573 (intacttissue, em, confocal, wb, generic, antibody)
- EFNB2 (ephrin B2): PMID 14699416 (intacttissue, em, antibody)
- PTPRZ1 (protein tyrosine phosphatase receptor type Z1): PMID 15982644 (intacttissue, em, antibody)
- ERBB4 (erb-b2 receptor tyrosine kinase 4): PMID 20393464 (intacttissue, em, confocal, antibody)
- LRRTM2 (leucine rich repeat transmembrane neuronal 2): PMID 19285470 (intacttissue, cultneuron, wffluo, wb, generic, overexpression, antibody)
- LRRTM4 (leucine rich repeat transmembrane neuronal 4): PMID 23911103 (cultneuron, confocal, antibody)
- LRRC7 (leucine rich repeat containing 7): PMID 8824323 (intacttissue, cultneuron, confocal, wb, generic, antibody)
- STX1A (syntaxin 1A): PMID 26903802 (intacttissue, em, antibody)
- SLC30A1 (solute carrier family 30 member 1): PMID 24602382 (intacttissue, em, confocal, wb, generic, antibody)
- NECTIN3 (nectin cell adhesion molecule 3): PMID 11827984 (intacttissue, em, wb, generic, antibody)
- GRID2 (glutamate ionotropic receptor delta type subunit 2): PMID 8987804 (intacttissue, em, antibody); PMID 20395510 (intacttissue, em, knockout, antibody)
- ADCY1 (adenylate cyclase 1): PMID 17335981 (intacttissue, confocal, wb, generic, antibody)
- EPHA7 (EPH receptor A7): PMID 26780036 (intacttissue, em, antibody)
- SHISA9 (shisa family member 9): PMID 20185686 (intacttissue, cultneuron, confocal, wb, generic, overexpression, antibody)
- LRRC4C (leucine rich repeat containing 4C): PMID 25411505 (intacttissue, em, antibody)
- LRFN4 (leucine rich repeat and fibronectin type III domain containing 4): PMID 20410109 (intacttissue, wb, generic, antibody)
- NETO2 (neuropilin and tolloid like 2): PMID 23236500 (intacttissue, wb, generic, antibody)
- EFNB3 (ephrin B3): PMID 26479588 (intacttissue, cultneuron, hires, ip, antibody)
- CHRM4 (cholinergic receptor muscarinic 4): PMID 8182478 (intacttissue, em, antibody)
- SEMA4B (semaphorin 4B): PMID 15978582 (intacttissue, cultneuron, nonneuron, confocal, ip, overexpression, antibody)
- GRIN3A (glutamate ionotropic receptor NMDA type subunit 3A): PMID 16617342 (intacttissue, em, antibody)
- SLITRK3 (SLIT and NTRK like family member 3): PMID 23345436 (intacttissue, wb, generic, antibody)
- GRIN2B (glutamate ionotropic receptor NMDA type subunit 2B): PMID 23159309 (intacttissue, em, antibody); PMID 19726645 (intacttissue, em, antibody)
- NRCAM (neuronal cell adhesion molecule): PMID 25143608 (intacttissue, confocal, wb, generic, antibody)
- DRD5 (dopamine receptor D5): PMID 21749912 (intacttissue, em, antibody)
- GRIK5 (glutamate ionotropic receptor kainate type subunit 5): PMID 12954862 (intacttissue, em, antibody)
- CHRM3 (cholinergic receptor muscarinic 3): PMID 8182478 (intacttissue, em, antibody)
- LRFN3 (leucine rich repeat and fibronectin type III domain containing 3): PMID 27480238 (intacttissue, wb, generic, antibody)
- GRIN2A (glutamate ionotropic receptor NMDA type subunit 2A): PMID 19726645 (intacttissue, em, antibody)
- GRIA1 (glutamate ionotropic receptor AMPA type subunit 1): PMID 15610164 (intacttissue, em, antibody); PMID 14555717 (intacttissue, em, antibody)
